Organism: Rattus norvegicus
Source: Gene Ontology annotations
Aspect: biological process
Evidence codes: IBA biological aspect of ancestor; IEA electronic annotation; ISO sequence orthology; ISS sequence or structural similarity

Genes annotated directly (3):
- Tp63 (tumor protein p63): involved in, ISS; IEA; ISO
- Sfn (stratifin): involved in, ISO
- Kdf1 (keratinocyte differentiation factor 1): involved in, ISS; IBA; IEA; ISO

GO term: regulation of epidermal cell division
Any process that modulates the frequency, rate or extent of the physical partitioning and separation of an epidermal cell into daughter cells. An epidermal cell is any of the cells that make up the epidermis.
Identifier: GO:0010482
Parent terms: is a regulation of cell division
Regulates: regulates epidermal cell division
